Organism: Homo sapiens
Source: Enrichr library PFOCR Pathways 2023
Set type: genes read from a pathway figure of a published paper
Resource: https://pfocr.wikipathways.org/

Genes (9):
ALDOA, PIGQ, G6PD, GPI, ENO1B, ENO1, G6PDX, GAPDH-PS15, GAPDH

Gene set: PMC3959213 F6
Study: PMC3959213
